CD4-positive, alpha-beta T cell lineage commitment
Macaca mulatta, Gene Ontology annotations

The process in which an immature T cell becomes committed to becoming a CD4-positive, alpha-beta T cell.

Identifier: GO:0043373
Synonyms: CD4-positive, alpha-beta T lymphocyte lineage commitment; CD4-positive, alpha-beta T-cell lineage commitment; CD4-positive, alpha-beta T-lymphocyte lineage commitment
Parent terms: is a alpha-beta T cell lineage commitment; is a CD4-positive or CD8-positive, alpha-beta T cell lineage commitment; part of CD4-positive, alpha-beta T cell differentiation
Child terms with annotated genes: T-helper cell lineage commitment (7); CD4-positive, CD25-positive, alpha-beta regulatory T cell lineage commitment (1)
Aspect: biological process
Evidence codes: IEA electronic annotation

Genes annotated directly (1):
- TOX (thymocyte selection associated high mobility group box): involved in, IEA

Further genes annotated to more specific terms (7):
- BATF (basic leucine zipper ATF-like transcription factor)
- IL6 (interleukin 6)
- IRF4 (interferon regulatory factor 4)
- MTOR (mechanistic target of rapamycin kinase)
- SLAMF6 (SLAM family member 6)
- SPN (sialophorin)
- TBX21 (T-box transcription factor 21)
